Disease: nephronophthisis 16
Species: Xenopus laevis
Database: Alliance of Genome Resources disease annotations
Description: A nephronophthisis that has material basis in homozygous mutation in the ANKS6 gene on chromosome 9q22.
Identifier: DOID:0111124
Synonyms: ANKS6-RELATED CONDITION; NPHP16
Parent terms: is a nephronophthisis
Evidence codes: IEA electronic annotation

Associated genes (1):
- anks6.L (ankyrin repeat and sterile alpha motif domain containing 6 L homeolog): implicated via orthology, IEA based on ANKS6 (Hsa)
